Organism: Homo sapiens
Source: Enrichr library GeDiPNet 2023
Set type: genes associated with a disease
Resource: http://gedipnet.bicnirrh.res.in/

Genes (14):
BBS1, CCDC28B, DYNC2LI1, FGFR2, FRAS1, FREM2, GATA3, GRIP1, ITGA8, MKKS, POR, RSPO2, WNT3, WT1

Gene set: Atresia Of Vagina
